Organism: Homo sapiens
Source: miEAA, miRTarBase mature

microRNAs (24):
hsa-miR-6817-3p, hsa-miR-4704-3p, hsa-miR-6891-3p, hsa-miR-3925-3p, hsa-miR-548e-3p, hsa-miR-3183, hsa-miR-6849-3p, hsa-miR-548a-3p, hsa-miR-548ar-3p, hsa-miR-548f-3p, hsa-miR-4495, hsa-miR-7110-3p, hsa-miR-5582-3p, hsa-miR-6512-3p, hsa-miR-548az-3p, hsa-miR-6769b-3p, hsa-miR-766-3p, hsa-miR-6873-3p, hsa-miR-6870-3p, hsa-miR-6728-3p, hsa-miR-6720-5p, hsa-miR-6072, hsa-miR-4723-3p, hsa-miR-6845-3p

microRNA set: TTLL11
